microRNA set: 19144710
Species: Homo sapiens
Database: miEAA, miRBase Pubmed precursor

microRNAs (9):
- hsa-mir-196b
- hsa-mir-103a-2
- hsa-mir-1301
- hsa-mir-205
- hsa-mir-1307
- hsa-mir-449b
- hsa-mir-365b
- hsa-mir-224
- hsa-mir-2110
